Organism: Homo sapiens
Source: Enrichr library lncHUB lncRNA Co-Expression
Set type: genes whose expression correlates most with the named gene across public RNA-seq samples
Resource: https://amp.pharm.mssm.edu/lnchub/

Genes (100):
- ADAM20 (ADAM metallopeptidase domain 20)
- ALMS1 (ALMS1 centrosome and basal body associated protein)
- ANKRD26 (ankyrin repeat domain 26)
- ANKRD30A (ankyrin repeat domain 30A)
- ANKRD30B (ankyrin repeat domain 30B)
- ANKRD36 (ankyrin repeat domain 36)
- ANKRD36B (ankyrin repeat domain 36B)
- ANKS1B (ankyrin repeat and sterile alpha motif domain containing 1B)
- ARID2 (AT-rich interaction domain 2)
- ASH1L (ASH1 like histone lysine methyltransferase)
- ATXN7 (ataxin 7)
- BAZ2B (bromodomain adjacent to zinc finger domain 2B)
- BDP1 (BDP1 general transcription factor IIIB subunit)
- BIRC6 (baculoviral IAP repeat containing 6)
- BLTP1 (bridge-like lipid transfer protein family member 1)
- BRWD1 (bromodomain and WD repeat domain containing 1)
- C2CD3 (C2 domain containing 3 centriole elongation regulator)
- CCDC7 (coiled-coil domain containing 7)
- CEP192 (centrosomal protein 192)
- CEP350 (centrosomal protein 350)
- CLSTN2 (calsyntenin 2)
- CPLANE1 (ciliogenesis and planar polarity effector complex subunit 1)
- CSKMT (citrate synthase lysine methyltransferase)
- DEFB108B (defensin beta 108B)
- DNAH14 (dynein axonemal heavy chain 14)
- EMSY (EMSY transcriptional repressor, BRCA2 interacting)
- GARIN6 (golgi associated RAB2 interactor family member 6)
- GNRHR (gonadotropin releasing hormone receptor)
- GPR52 (G protein-coupled receptor 52)
- HMBOX1 (homeobox containing 1)
- IFNA2 (interferon alpha 2)
- IFNA5 (interferon alpha 5)
- IFNA6 (interferon alpha 6)
- INPP4B (inositol polyphosphate-4-phosphatase type II B)
- ITPR2 (inositol 1,4,5-trisphosphate receptor type 2)
- KCNRG (potassium channel regulator)
- KIAA0825 (KIAA0825)
- KIAA1328 (KIAA1328)
- KMT2C (lysine methyltransferase 2C)
- KMT2E (lysine methyltransferase 2E (inactive))
- LDLRAD4 (low density lipoprotein receptor class A domain containing 4)
- LGALS8 (galectin 8)
- LRBA (LPS responsive beige-like anchor protein)
- MGA (MAX dimerization protein MGA)
- MTRNR2L12 (MT-RNR2 like 12 (pseudogene))
- MTRNR2L13 (MT-RNR2 like 13 (pseudogene))
- NBPF10 (NBPF member 10)
- NBPF19 (NBPF member 19)
- NBPF26 (NBPF member 26)
- NOTCH2NLA (notch 2 N-terminal like A)
- NSD1 (nuclear receptor binding SET domain protein 1)
- OR13G1 (olfactory receptor family 13 subfamily G member 1)
- OR14A2 (olfactory receptor family 14 subfamily A member 2)
- OR14K1 (olfactory receptor family 14 subfamily K member 1)
- OR1C1 (olfactory receptor family 1 subfamily C member 1)
- OR51M1 (olfactory receptor family 51 subfamily M member 1)
- OR52D1 (olfactory receptor family 52 subfamily D member 1)
- OR6F1 (olfactory receptor family 6 subfamily F member 1)
- OR9A2 (olfactory receptor family 9 subfamily A member 2)
- PARP14 (poly(ADP-ribose) polymerase family member 14)
- PBX1 (PBX homeobox 1)
- PHC3 (polyhomeotic homolog 3)
- POTEF (POTE ankyrin domain family member F)
- POTEI (POTE ankyrin domain family member I)
- POTEJ (POTE ankyrin domain family member J)
- POU5F2 (POU domain class 5, transcription factor 2)
- RAPGEF6 (Rap guanine nucleotide exchange factor 6)
- RNF113B (ring finger protein 113B)
- RNF169 (ring finger protein 169)
- SENP7 (SUMO specific peptidase 7)
- SERPINE3 (serpin family E member 3)
- SETX (senataxin)
- SHANK2 (SH3 and multiple ankyrin repeat domains 2)
- SHPRH (SNF2 histone linker PHD RING helicase)
- SLFN12L (schlafen family member 12 like)
- SPICE1 (spindle and centriole associated protein 1)
- TAS2R3 (taste 2 receptor member 3)
- TAS2R4 (taste 2 receptor member 4)
- TASOR2 (transcription activation suppressor family member 2)
- TET2 (tet methylcytosine dioxygenase 2)
- TNRC6B (trinucleotide repeat containing adaptor 6B)
- TRIM13 (tripartite motif containing 13)
- TTC6 (tetratricopeptide repeat domain 6)
- USF3 (upstream transcription factor family member 3)
- USP17L7 (ubiquitin specific peptidase 17 like family member 7)
- UTRN (utrophin)
- VPS13B (vacuolar protein sorting 13 homolog B)
- XRRA1 (X-ray radiation resistance associated 1)
- ZBED6 (zinc finger BED-type containing 6)
- ZBTB37 (zinc finger and BTB domain containing 37)
- ZNF141 (zinc finger protein 141)
- ZNF236 (zinc finger protein 236)
- ZNF407 (zinc finger protein 407)
- ZNF460 (zinc finger protein 460)
- ZNF519 (zinc finger protein 519)
- ZNF557 (zinc finger protein 557)
- ZNF564 (zinc finger protein 564)
- ZNF678 (zinc finger protein 678)
- ZNF782 (zinc finger protein 782)
- ZNF805 (zinc finger protein 805)

Gene list: CLSTN2-AS1
